Mefs, Embros
Mus musculus, singleCellBase

Papers: Single-Cell RNA-Seq Reveals Dynamic Early Embryonic-like Programs during Chemical Reprogramming
Tissue: Embros

Markers, PMID 29937202 (5):
Fbn1 Prrx1 Thy1 Twist2 Zeb2
